amino acid kinase activity (GO:0019202)
Mus musculus, miEAA, GO Annotations indirect mature

microRNAs (4):
mmu-miR-1192, mmu-miR-3110-5p, mmu-miR-495-3p, mmu-miR-5125
